Organism: Homo sapiens
Source: Rat Genome Database disease ontology annotations
Evidence codes: IAGP association of genotype and phenotype

Genes annotated directly (2):
- GLI2 (GLI family zinc finger 2): IAGP from ClinVar PMID:25741868
- EXT1 (exostosin glycosyltransferase 1): IAGP from ClinVar PMID:10679937; IAGP from ClinVar PMID:10713884; IAGP from ClinVar PMID:25741868

Further genes annotated to more specific terms (11):
- IGF1 (insulin like growth factor 1)
- CEP290 (centrosomal protein 290)
- PTPN11 (protein tyrosine phosphatase non-receptor type 11)
- PLCB4 (phospholipase C beta 4)
- GH1 (growth hormone 1)
- EXT2 (exostosin glycosyltransferase 2)
- PTH1R (parathyroid hormone 1 receptor)
- PDE4D (phosphodiesterase 4D)
- IL6ST (interleukin 6 cytokine family signal transducer)
- LIFR (LIF receptor subunit alpha)
- HSPG2 (heparan sulfate proteoglycan 2)

Disease: exostosis
A hyperostosis that involves formation of new bone on the surface of preexisting bone.
Identifier: DOID:203
Synonyms: bony outgrowth; exostoses; orbital exostosis; swimmer's exostosis
Parent terms: is a hyperostosis
Child terms with annotated genes: hereditary multiple exostoses (10); Osteophytes (2)
